9,9'-di-cis-zeta-carotene desaturase activity
Arabidopsis thaliana, Gene Ontology annotations

Catalysis of the reaction: 9,9'-di-cis-zeta-carotene + 2 a quinone = 7,7',9,9'-tetra-cis-lycopene + 2 a quinol.

Identifier: GO:0016719
Parent terms: is a oxidoreductase activity, acting on the CH-CH group of donors, quinone or related compound as acceptor
Aspect: molecular function
Evidence codes: IBA biological aspect of ancestor; IDA direct assay; IEA electronic annotation

Genes annotated directly (1):
- ZDS (zeta-carotene desaturase): enables, IDA PMID:9914519; IEA; IBA
